Organism: Mus musculus
Source: Gene Ontology annotations
Aspect: biological process
Evidence codes: IMP mutant phenotype

Genes annotated directly (1):
- Pax2 (paired box 2): involved in, IMP PMID:18083586

GO term: positive regulation of optic nerve formation
Any process that activates or increases the frequency, rate or extent of optic nerve formation.
Identifier: GO:2000597
Parent terms: is a positive regulation of developmental process; is a regulation of optic nerve formation
Regulates: positively regulates optic nerve formation
